GO term: pronuclear migration
Species: Drosophila melanogaster
Database: Gene Ontology annotations
Description: The directed movement of the male and female pronuclei towards each other prior to their fusion.
Identifier: GO:0035046
Parent terms: is a nuclear migration; part of single fertilization
Aspect: biological process
Evidence codes: IMP mutant phenotype

Genes annotated directly (4):
- alphaTub67C (alpha-Tubulin at 67C): involved in, IMP PMID:9490633
- wisp (wispy): involved in, IMP PMID:10747060
- polo (polo): involved in, IMP PMID:10954431
- tacc (transforming acidic coiled-coil protein): involved in, IMP PMID:10637228
